Organism: Homo sapiens
Source: ChEA3 tissue library, circulatory
Content: genes co-expressed with the factor in samples of this tissue

Co-expressed genes (300):
OR7E59P FRG2B RP11-11M20.2 YY1P1 MTND5P21 RP11-207F8.1 RPL7AP64 RP11-694O4.1 PIGFP1 SLC7A10 PPATP1 RP11-290P14.2 RNFT1P2 RP11-146F11.2 GDI2P1 RP3-399J4.4 NPM1P26 HSFY1 TPT1P2 PPP1R14D RP11-334A14.2 GABRB2 HMGN1P35 RP11-777F6.3 RSPH14
RTP1 CTD-2372A4.1 VIM2P RP11-574M7.2 CTD-2651B20.4 RP11-64C12.3 CTD-2501B8.1 TNFRSF17 CTD-2299E8.1 ALPP GARIN2 RPL5P6 CTD-2349B8.1 PMCHL2 SLC22A11 OR13I1P GOLGA6L1 ACTL11P XPOTP1 OR7E126P MYADML HSPB1P1 ATF4P4 SNTG2 ABCC13
CALN1 ANKRD30BP2 GRIP1 SLC22A2 KIAA1210 PBOV1 CALM2P2 RD3 SIAH3 UGT2B11 SLC47A2 NLRP11 RAET1E YWHAEP5 RP11-113C12.2 RP3-468K18.6 AC093698.1 LRRIQ3 ANKRD18EP CHRNG RAET1K SIGLEC11 BAG4 CYP4F3 RPL12P1
ADAM5 SLC30A8 PRORY AC105339.1 CRX GRIA4 RP11-329N22.2 HNRNPCP1 RP11-809N15.3 PMCHL1 RNF223 ZNF391 HMGN1P10 LURAP1 RP11-123C21.2 RADIL LA16C-3G11.7 GTF2IRD2P1 RPL9P18 ZC3H11B SPATA21 FAM3B BNIPL AC005752.10 NUCLEOLINP1
SALL3 BMS1P8 RP11-835E18.4 FNBP1P1 ALOX12P2 POM121B RP11-362F19.2 CNGB1 LIX1 MFSD1P1 NCCRP1 MRLN PSMD10P2 RPL7P41 RIOX1 NYAP2 NLRP8 RPL5P23 SRPK3 TTC21A CH17-60O17.11 IGHVII-44-2D TPI1P1 FAM182B KCNRG
PLA2G4B FMO1 DAQB-143M3.10 AC074141.3 PAX9 ALOX15 FGF8 CBFB AC015688.3 LGALS14 LIN28A RP11-52B19.10 CPLX4 FAM221B RP11-177B4.1 SEZ6 ZNG1F PRTG AC005086.2 GOLGA6L7 SCN2B PIPOX ZC2HC1C RUNDC3A DUXAP7
MCTS2 FTLP10 NIM1K LRRC37A ZSCAN4 CLEC3A C9orf153 C16orf89 TEDDM1 ZNF169 DMC1 ANKRD22 FAM74A4 BNIP3P17 MRO SERPINB10 ATP8A2 TMPRSS11B RP11-473P24.2 RP3-499B10.3 AC005281.1 OLAH RP11-628J14.1 LAMC3 VENTXP4
GALNT13 AARD CYP2B6 DYNLT2 RND2 BEND3 FABP5P3 APOBEC3F EYA1 STAR SLC15A1 PSPN MTHFSD FABP7 MINAR2 RP11-613H2.2 ARK2N DFFB KCNJ11 CNTD1 TRAM1L1 ARHGAP32 KCNC2 ZNF716 CPEB1
NABP1 RP11-61N20.3 SHH RP11-367E12.4 SENP5 KRTAP9-6 DPYSL5 BCORP1 TTPA DCX DPP6 TPM4P1 GNAZ CEACAM8 AARS1P1 ABC12-47043100G14.2 ABHD17AP7 AC003958.6 AC004062.2 AC004866.1 AC005040.3 AC005042.1 AC005176.1 AC005176.3 AC005178.1
AC005626.3 AC005741.2 AC005777.3 AC005794.1 AC006070.12 AC006133.7 AC006328.1 AC006328.9 AC006335.10 AC006390.4 AC006499.9 AC007115.3 AC007322.1 AC007322.3 AC007322.5 AC007742.3 AC007967.2 AC007967.4 AC008622.1 AC008641.1 AC008984.7 AC009161.1 LINC03052 AC009237.6 AC009477.7
AC009480.4 AC009491.1 AC009892.2 AC009947.5 AC009969.1 AC010086.5 AC010141.1 AC010141.6 AC010141.8 AC010154.2 AC010518.2 AC010518.3 AC011233.2 AC011380.1 AC012005.2 AC012075.1 AC012363.1 AC013410.2 AC013442.1 AC015818.6 AC016734.1 AC018696.4 AC018880.1 AC018902.1 AC019185.3
AC022210.1 AC023274.4 AC023274.6 AC024082.3 AC026449.1 AC027124.2 AC027124.3 AC053503.2 AC055866.1 AC062016.3 AC063956.1 AC063956.2 AC068287.1 AC069499.1 AC073130.2 AC073464.6 AC078974.2 AC087499.8 AC087651.1 AC090955.5 AC091069.1 AC091304.1 AC092170.1 AC092601.1 AC092628.3

Transcription factor: PAX1 (paired box 1)
